Epididymis (part 4 of 4)
Homo sapiens, Enrichr library Jensen TISSUES

Set type: genes or proteins expressed in a tissue or cell type
Resource: http://tissues.jensenlab.org/

Genes, continued:
ATP1A1 KRABD2 MTIF2 GPR21 NDEL1 C1R TSLIG3C COPA TRABD CD3E SLC26A6 RAD18 NEUROG3 ARL5A CREB3L4 OLR1 APLF PRDM2 LINGO3 EFCAB10 ATF2 IL1R1 NCAM1 SGK2 TMEM65
SHMT1 PCDHB6 MRPL23 ANKS1B GLMN FANCI SHROOM2 PLEKHA1 LYNX1 SPCS2 EIF1AD MGRN1 LGALSL PLEKHH3 RBBP8NL TECPR1 SDR39U1 DYSF TAC1 TMEM208 ZC3H11D PFKFB2 SPECC1 KAZALD1 TRIM33
IL37 DENR GINS1 ATXN7L1 CPSF7 CERS5 CIMIP6 STK17A MAST4 ZNF211 SMARCA5 JCAD SLC3A1 TPPP2 ATOH7 SYP MCOLN1 SSC5D AP5M1 KAT7 RNPEPL1 YY1 GARIN1B IFNA14 ABCC11
RCOR2 SLC4A8 PPP1R3C CLN5 CD63 OR51M1 UNC45A TUBGCP2 PRKCSH NCS1 UBQLN3 SAMD5 PIPOX SSR1 GAGE2C GLIPR1 NFIC ARID5B GDPD3 H2AC12 RADX MRPL9 UBL4B ABCA9 PTGES3L-AARSD1
HOXB3 LRRC37B UNC13A GAL WDCP RGS7 SCARF2 ROBO1 TMEM266 RPAP2 APBA3 WDR36 CEP128 ANAPC15 LINC02898 CCNB2 SKIL ARRDC1 NFKBIB TOP2B HSD17B3 BAMBI COL23A1 ZNF638 DKFZP779J2370
LPCAT4 UBALD1 AK7 RNF112 B4GALT6 FUT8 CWC22 DNAJC19 MAP2K7 AKIRIN1 THBS3 NOL6 ITPKC HSPA13 SACK1A ZNF16 WSCD2 LRMDA UBE3D FZD5 AGBL5 FILIP1L VPREB1 ISCA2 ZDHHC7
TBC1D23 GATA6 ATXN7 CASP14 SERINC2 FAM9A EP300 ITGB6 GBP3 GSDME GART ACTL7A TSSC4 BTBD18 HCRT CARS1 DDI2 CSTF3 ERBB3 GPR50 SPPL2A AGBL4 PPP4R2 GAREM1 ALG10
SPATA9 KYAT3 ZNF683 ADGRG3 C15orf32 TRIO NCKAP1 EIF3F PCDHB14 POTEB GINS2 NDUFB3 ZDHHC24 SIM2 NDUFAF8 FAM24A C1QBP METTL15 P3H1 GARIN4 REPS1 NUP107 FRAT2 GNA15 HIGD2A
LINC02871 NIFK RBM22 DKK1 PNMA8B LYRM9 MTMR12 TAAR1 SLC6A3 BTBD10 VPS33B SCAI ARG2 TRIM68 F2Z352 QRICH1 CHRNA3 PSPC1 TMEM176B RABL6 CCT7 ANKFN1 CDC14B MAGEB18 Q9H388
TCN1 RHOBTB1 N4BP3 H2AC21 FAM194C WDR91 TBCC FMR1 DCDC2 LAMA4 FOXA3 SLCO4A1 ZSWIM6 FMO4 DDX60 MRPL21 SRP72 AQP8 KIF7 GOLGB1 LCN8 PCP4 ANKRD30A SCARA3 ARL5B
PCNA ROCK1 LUC7L3 ZBED8L ABCC5 NAT2 INSM2 VPS37A PKP4 CNPY3 RHBDD2 GCNT1 PIWIL1 YIPF2 NKX2-8 BAG5 NOA1 CRLF1 DDB2 ZNF420 CLCN7 ZDHHC14 ADH7 SNORC ADGRD1
SULT1C2 ZBTB44 SLFN14 CLN6 SIAH3 INF2 FARSB TMF1 RPL10L BLOC1S1 RAP1GDS1 SEMA4B RAB3GAP2 NDE1 PXDN TRIM55 ADAMTS4 DDI1 C1orf56 RAD23B COA7 OR10AD1 MAML3 C16orf54 PUM1
RAD9A ZNF219 SNX9 SIX4 LINC01600 MEIS2 ZC2HC1A TRPM6 SPINT3 PRPF40B SCRIB ACSL5 SLC6A11 DRD2 C20orf144 HNRNPUL2 TMTC1 FAM162A NYNRIN PPP1CA ARL4D IST1 OR2T11 TCEAL2 CALY
SLC2A2 SLC27A4 FAM241B ALKBH4 BRAP URB1 DCTPP1 PAGE2B FAN1 UBL4A PGAP1 MOGAT2 HIVEP1 AK2 KIF17 SLCO4C1 FKBP7 KCNJ4 ATCAY MRPS28 TREML2 SFR1 NEUROD4 EED ARFGAP2
MTERF1 CYP4V2 GREB1L UBXN4 SYNPR EPCIP FAM186A FOXK2 ST6GALNAC1 HOXC11 SIGMAR1 SLC9A7 NT5M TMSB4X NAGPA PROM2 ARHGEF4 ICAM5 INAVA LYSET COL6A2 SSH1 PLEKHA4 TMEM108 TSPOAP1
IRAK4 IL18 NMB POLA2 UMPS HOXA4 ZNF606 GTF3A ADAMTS2 PTRHD1 ZNF354A TXNRD1 WASHC2A FAM135A ASB6 GLI3 TOR1A TRAF3 KDM5D CHCHD1 LRRC20 LRATD2 ARMCX6 PAX5 ARHGEF5
KRT15 PRKCH LSM14B SEC23IP LRRC66 STX11 VLDLR PTPN7 ZMYM5 ATP9A NAP1L1 SLC4A4 GDNF A2ML1 PLEKHJ1 SYNJ2BP CEP295 PSMD5 NUBP1 ANKRD6 ZBTB7C RHEBL1 CEP83 ECHDC1 ATP2A2
IFNA21 SPEM2 LRCH3 RNF138 SPTLC1 TENT5D PTPRF FGFBP2 TFAP2D SUSD2 TMPRSS2 ARHGAP22 PDCL2 FLCN UBE2L6 SLC7A3 C19orf18 ZNF37A HESX1 PUS10 THEM4 PXK SCAF1 CARD10 IVNS1ABP
C1orf159 PPP6R1 PLA2G10 LDB1 SH2B3 POU2AF2 ZNF169 CHD2 CCT8L2 ZNF799 NAV3 CALD1 MICAL1 MAPKAPK2 CASC3 PLEKHA3 CCDC141 PGM1 BIRC5 FBXO45 SLC6A20 F2Z353 ANKRD16 MAFG GRB2
MCM9 CCDC91 LDHC RHOH EPB41L4B GNG12 SELENOH MRPL17 SAP18 GUCY2C KIAA0232 SENP6 FBXO5 MAP3K12 NFATC2 PPARG CYP4F3 TOM1L2 ACP7 GGT6 ATF6 ZNF81 RPS2 RGS11 LMNA
CREM AXIN1 HECTD2 SEPTIN12 ZNF354C ANXA10 POM121L2 BTN3A2 KIF11 PRPF18 SLC11A2 CCDC186 ABHD2 FCER1G USP2 HDGF DUOXA2 USP9X TIAM1 RNF216 MBL2 AGRP LCP1 GBE1 ST3GAL3
ETFBKMT ATG4A ZBTB46 TSPO TMEM150A LINC03122 HENMT1 LGSN TRERF1 SLC25A24 IRS1 AAK1 DDRGK1 HOXA1 HEBP1 BLVRB EDN1 HAS1 SCYL3 RBFA ZNF703 DUSP6 KBTBD6 RABL2A SEC24B
ANO5 BDH1 TGFA WDR88 MDGA1 C11orf24 LMNB2 ASMTL WDR93 IL21R TTLL1 KERA RASL10A LMNTD2 ADCY5 MARCHF8 TMIE LAMTOR2 ADAMTS5 AXL CLPS PAAF1 NRBF2 MRGPRE NSMCE4A
THAP9 RAET1E KRT24 KPNB1 TMEM225 SEPTIN14 NXPE3 OXLD1 MED1 ME2 THOC7 INTU ATP6V1H SNAI2 SYNGR2 GPATCH1 KLHL3 KRIT1 PCM1 AKNAD1 ZNF317 DHX9 RPS6KA6 PPM1L SIGLECL1
DMXL2 SUGT1 STARD8 H3C10 MAP4K2 LRRN3 CKMT1B IFI44 TBC1D24 PPP2R5B C5orf63 DTWD1 BCKDHA CATSPER2 FBXW5 SHROOM1 MMRN2 TDRD10 ZBTB5 DTD2 TNR MRPL27 ADSS2 CLIP1 ELAPOR1
ZCCHC9 ZDHHC6 TRIM37 KIF13A HEXB NRIP3 PI4K2B PEX13 ARL14EP CCT6A SYTL2 PJA1 ZNF485 UACA NPC1 SLC25A20 NRBP1 NLRP5 ZNF471 RAB5A WDR55 CHMP6 MPPE1 PPID IDUA
SEC61A2 FRMD8 TBCEL MLPH ZFHX2 ITFG1 LTN1 YIF1B KRT38 DDX17 SLC9D1 CLDN12 ZNF692 ERCC4 CFAP161 MPZL1 OCLN NACC2 AAMP ANKS3 C14orf93 LRRC52 SMC4 ICE2 LSM11
CEACAM18 ZPBP2 PGGHG HABP2 RPN2 HEY2 SHLD1 MCUR1 TXNDC15 KM-PA-2 SLC9A2 NSUN4 ZNF443 CEP19 RPS25 DHX40 RMND1 GNB4 EIF2AK3 PCED1B ENTHD1 RUSF1 NHEJ1 TTC8 MICU1
RMDN3 PILRA L1TD1 FBXW9 MBD4 C6orf136 MRPS12 URAD A6NFM0 SCYL2 DMRT3 ZKSCAN3 SDCBP RPLP0 TRPM1 OSBPL2 ZNRF1 HOMER2 WRAP73 GALNT10 MTHFD2 VAC14 DNMBP ASPSCR1 LEMD2
TRAK1 IGSF21 IL17RD ESPL1 ZDBF2 CDKN2A MPP1 DCAF10 SPRY4 AKT1S1 PDE6A RDX MMP2 MIMS1 ZNF557 MYCBP SFTPC TMEM212 RGL3 POP7 CLMP SEPTIN11 MLLT3 CDK19 IZUMO3
COCH YIPF7 CD4 PEX7 NOX1 ACD GGA2 PPCS C10orf95 GJB6 HYAL4 PROSER3 OR14K1 FCHSD1 RTCA FOXM1 NFAM1 ARHGAP9 SF3B6 SAMD7 WTAP TUBB4A ARHGAP23 PTRH1 ESPN
SDS DAP3 RMC1 CTNNB1 SLC12A6 ENHO DMTN Q5VXX5 ZNF596 ARHGEF10L ZNF711 KAT14 ARMH3 NSA2 GEMIN2 CCDC127 BLK SPNS1 ACTG2 CCDC88C CDKL4 FKBP10 ASB15 DSCR4 TSSK3
PEX14 CBLL2 LRRC4C GPR63 DEFB127 PTAFR KRT13 PICK1 C7orf57 IL18BP NHERF4 ARSG BCAT2 HPN MTFMT NXF1 SCP2D1 LRRC47 SSR3 ZNF546 GFPT2 CDK6 IFT140 PABPC3 ZIC1
AQP1 SLC3A2 CCNY TRMT6 AKAP10 SPTB ZBTB2 NHLH1 ZMYND19 COG4 C2orf68 SVIL PPP2R2B PELI1 CXCR5 LGALS9B MAP3K21 DIP2B PENK ADGRG7 HIBCH BBS7 GIN1 ELAC2 OGDHL
STAT5B EIF4E3 SUV39H2 TRAPPC4 FIS1 TTLL2 FAAH2 ZNF582 SETD6 MAGEB1 LGALS9 KCNA1 RHBDL2 PHF13 PAFAH2 FBP1 FAAH CCDC167 CHD3 FSD1L MEIOC HCFC1R1 PRR12 CCDC85B NAPB
SH3BGRL ALPK3 TMEM18 WASF2 ARMC10 SUSD5 PHF19 ZNF106 CCDC43 MAT2B RBM7 FCRL5 TUSC3 MRPS25 SLC39A8 CTNNA2 ICE1 DNAAF9 PTPRB CTTNBP2NL GPR137B PLK4 NRARP KBTBD2 AXDND1
PLS1 ASCC2 SULT2A1 PFN4 MSMO1 MECR PERM1 C1D SERPINB5 ACTA1 H2AC7 NRGN GLUL DDX52 STIMATE-MUSTN1 PLPP3 YI025 UBTF SND1 FASTKD5 MPP7 RPN1 TXNDC9 RAB7A ARHGAP17
CD74 TFIP11 OGFOD1 IFNA2 WASF3 ZFYVE16 SLC25A27 GFOD1 SNRNP40 MET MTCH1 MRPL39 TBC1D22B LRRCC1 AMDHD2 VEGFA SEMA3G ITPRID1 CYP20A1 PDAP1 SUPT16H FAM89A KIAA1328 NAALADL2 JARID2
REV3L PPFIA3 SLC5A1 ABCB4 TOP1 DSG3 CABP7 F8 CEP72 CCDC77 TMEM52 DCTN1 RTN1 SPATS2L BLNK NAB2 CENPV SRSF4 FOS RANGRF VXN TTC33 HLCS GAS1 YT011
TMEM132C CATSPERT TXLNG TSLIG1 Q9H3C3 MT1H DHRS7C OR8S1 GLRX3 OR1S1 KCNA4 LSM5 KRABD1 FGFBP3 EIF1AX SPAG5 B3GAT2 CFAP54 CFAP299 EPS15 NFATC3 ZNF480 DNAL4 TAX1BP3 GABPB2
ABCG1 ABR GNAT2 KIF22 AKR1E2 LRRC8A LIPG NUDT16 RASA1 CHMP5 HOATZ RSAD2 CRYZL1 ENTREP2 FAS KIAA0319L SNTA1 PIK3C3 TMEM223 ZNF660 CBX8 FAM217B GINM1 DDX10 PASK
VCPIP1 BAHCC1 POTEI MAN2A2 TRIM42 P2RY13 CDX4 CRIP1 TP53I3 B9A019 NREP WDR81 DYNLT2 RGS7BP BAIAP2L2 CTNNBL1 LRRC27 ATP5IF1 MBD5 RHBDD1 ATF7IP FAM3C LY6E RPGRIP1 NKAIN2
A4D1Z2 ITPRIPL1 RNF111 WNT2 FLRT3 C9JKK2 RBM17 SUSD6 CHRDL2 DFFA BRD9 TUSC1 NDUFB6 RBM8A GRB7 CPVL ATG12 TXNDC12 GOLGA6L6 ENY2 CAPN13 USP25 SPATA31E1 TIMM44 IL25
MYOG ATP5MG FAM153A RFX5 TMEM184C ZRSR2P1 IFNGR2 SBF2 BST2 SRGAP1 GRIN1 MAD2L1 ZNF142 PRDX3 KREMEN1 SGCA SF3B2 AAMDC STRN XRCC1 KIAA1549L TMEM244 XKR3 RPF1 GPR61
RNF114 COASY SYDE1 BRPF3 TRMT10C USP17L20 PTPN23 PLIN1 PKD2 EPHX4 RAB5IF OTOGL CDK14 COL1A2 AMFR ST8SIA4 KLK14 RXFP1 NIPA1 ZNF816 CTSF FYCO1 MED15 GEMIN5 PIGN
RNF32-DT IGF2 TBC1D8B GCNT7 MCAT BCL9L FZD3 HNRNPL AEN CDC42BPG KDM4E PPA2 PDLIM4 DUSP5 SLC30A1 PFDN1 ACTL7B TEX264 RSPH4A CAPN8 CEACAM4 MCF2 DCDC1 RIPK4 RPA3
UQCRQ MCL1 C11orf96 RGS16 RIBC1 DDX6 RP2 HSD17B12 RNF141 ZNF326 LYG1 ZNF566 TPD52L3 SP140 LRRC57 C1orf54 HAUS1 PRSS42P KCTD18 ZCWPW1 VCX3A SPATS2 FAM167A ALK TOR1AIP1
RPUSD1 NCAPG2 EBPL GALK2 TNFRSF21 MIPOL1 PIP4P1 ARL3 PDZK1IP1 PPT1 TSPAN13 KRT10 CUL9 NLRP10 MSR1 INTS13 A8MUH5 L1CAM PRDM10 CBL FBXL16 MAP3K10 BEGAIN NR3C1 SCO1
PGC RNF32 KIAA1217 RPA1 CASP10 IMPDH2 NAT10 DUSP22 CXorf38 LRRC42 TSR1 PLXDC1 SYNRG GDI1 MED20 POMP GBA2 ZSWIM5 CAPN2 IQCK FAM153B DYNAP ST13 MOGAT1 PKNOX2
PDX1 UAP1L1 NMNAT2 MICOS13 LLGL2 QSOX1 SIX5 UQCC1 SLC9A3 LRRFIP1 RRAGC TERB2 TEDC1 ELOA2 DBX1 BRD1 PUSL1 DIPK2B ARHGAP39 PRPF6 HOXB6 LINC02694 AP1S2 JPT1 IFNGR1
PTPDC1 ABCC9 LIFR ACSS2 LOC400891 ARHGEF25 FBXW10B CD2BP2 S100A14 YARS1 ITPR3 CMC2 SSTR1 CFAP107 FOXP2 SIRT7 FASTKD4 CCDC88B VDAC3 HAND1 POMT2 LPCAT1 CDKL3 ANKRD55 SPG21
TRIB2 TPH2 GEM IGSF6 KY PLA2G3 PRXL2C GCNT4 PDIA3 HNRNPLL ILK AGPAT5 FAM216A GAPT GOLGA5 IGFBP6 STK40 ST6GALNAC4 C1orf87 GPR108 GCSAML ATP6AP1L MGAT5B BPNT1 MBOAT2
PGD PROS1 TIRAP BRIX1 BRINP1 PANX2 ZWINT PRM1 DEFB129 VPS53 NBAS MRTFA CCDC6 SGK1 WWC3 MTERF3 SYVN1 TMUB2 PPP1R26 NPAP1 ST7-OT4 SOS1 TM9SF2 PDE3B FOXP1
FOXD4L1 LRRC26 ZFP36L1 GSTO1 NAT8 TBX2 TIMP3 NOL4L NEBL LIX1 C1orf162 ZDHHC5 XKR4 XPO5 APOBEC3H ATAD2 TRADD GFER DTNB SIPA1 VCAM1 ANXA2 EGR3 RBM45 PLA1A
ZNF69 DLG5 HSCB CDH26 TTC4 CCDC120 RARB MAMDC2 LCMT1 LACTB CD2AP LRCH2 FKBP3 DSPP SNX6 CARD14 CCDC82 USP10 VTI1B NEK5 CRY2 TMEM175 ZKSCAN4 MRTO4 PNRC2
STOML3 TAF1D ENGASE MTRF1L DCAF8 SFT2D2 MISO1 TMEM186 PRPSAP2 A8MZ04 HES2 CNKSR1 HPGD TCEAL9 PPP1R1C COBL KIF19 SIRT3 EDEM1 RELB RSPO3 AFG2A SPTLC3 TIMM17B ABHD14B
PDS5A PDE4B ACAA2 PDCD4 GPR101 BEX3 FTL EEF1D CAPN5 RIOX2 PVR TSN ERCC1 TDRP ANKRD34A KLHL36 ADH1A F2R RETNLB GNL3 MDFIC SPSB3 HINT3 TMEM106C CHPF
HTT SYT14 BCAS3 HRH4 VSTM1 PTPN14 APBB2 ZNF280A FBP2 AKAP8 SCRN3 GPALPP1 RILPL1 MFSD6 CTIF CMC4 KLK15 POU1F1 ZNF618 SERPINA1 OIT3 EME2 PNPLA4 TNPO2 EHHADH
ABAT RINL CYP4F2 PLIN2 STOM CYB5D1 CBX5 CDK5RAP3 ERVFRD-1 TRIM60 ATP5PF TMEM87A TTC1 TUBGCP4 DTX3L MIMS2 PELI3 APPL2 ANAPC10 LONP2 TRMT1 FAHD2A TFG PLEKHA6 MBD1
TH TAPBPL MRPL54 TEX14 MORF4L1 CDC25B MSL1 PYM1 WDFY3 DDX39A DKK3 ENAH FBLIM1 MARS1 SIRPD SLC25A1 FBXO27 ENO3 ASPDH CABLES2 ANXA9 SHISA3 CENPU POLQ ZNF394
PDZD4 CAPN9 SLC22A15 ZNF451 RBMX2 ENTPD8 GET1 ACVRL1 PGM2 PEX19 CLDN15 UBE2M FTMT RAD1 TATDN1 KANK2 FAAP100 PKNOX1 TACSTD2 VMA12 CNTD1 LRRC15 CEBPE SLC5A11 CDC73
STRIP2 ZNF740 LIMCH1 DNMT1 APOBEC2 ANKRD13C-DT TAF6L ARSD FGR KCNE2 CACNA1E DLGAP4 KDM4A CEACAM21 ZBTB3 SEH1L ZNRD2 MRPL51 PPM1M ZNF540 TMTC2 ACADM HOOK3 WDR25 CFAP52
SLC2A5 CCDC14 JSRP1 RGS13 SPATC1 SFRP2 PDCD6 RIC8B ZNF438 TAAR5 TDRD7 ARMC9 MPEG1 EPB41L4A CA10 HAGH PRMT3 SLC25A2 PLEKHA5 RPUSD2 PLXNB2 FCHO2 P2RX6 ZNF143 CCZ1B
HMCES DDC GPR83 SAE1 PTPRH THNSL1 ZNF497 EDC3 LDHAL6A TRIM22 GET4 CCDC150 GPER1 ARHGAP32 RXFP3 LYAR RNF40 HS2ST1 GOLGA4 TRIM21 RPL18 ZNF140 IKBKE EIF3A SLC25A13
FOXQ1 SYNGR1 KRT33B CIAO2A ZNF766 SZRD1 OR10S1 TXK LELP1 ROBO2 ARHGEF1 XKR8 BSN UAP1 ALDH1A3 RNASE9 ZW10 MZF1 VSIG10 SHC2 TMEM61 SMTNL1 LETM1 SACM1L CTSV
ZNF609 RELCH MYO1C FMN2 P2RY1 SARDH DHX57 CSDE1 MKX ALS2CL KMT5C XTBD1 C4BPB TBL1X CLDN3 VPS28 SPATA21 SDK1 TRIM51 KSR1 NAMPTP1 ASCC3 GPR161 CALB2 SON
RER1 MED13L TRMT10B SSC4D ARHGEF28 ACTN2 BMP1 SPTAN1 COL1A1 ATP13A2 CGREF1 ADIPOQ CIMAP1D OR51D1 SUMO2 MLX SPATA6 ISM2 DDX25 FSCB MCF2L2 MUSTN1 VEZF1 PRPF40A MPDU1
CAB39L IDE IL15 RRAD PPEF2 LZTS3 STX8 ARMCX4 RUNDC3A KCNE4 PAK1 RCN1 LRRIQ4 FZD6 TRIM25 USHBP1 LIN7B PAGE2 ACSS3 CD52 PRR23C SPRYD7 TLK1 SNX24 SMAD2
CEP85 IMPACT HSD17B10 ZNF527 MAB21L3 TMEM35B PPM1H IFT22 MALSU1 ADGRF2P SIX2 SDF2 RALGPS2 TNFSF10 ZNF577 CEP290 BANF1 C2CD3 NCKAP5 AHNAK LRRC14B UBE2U B4DUG6 HDAC4 TNK2
NOCT PHLDA2 ACTR3 PRPF31 CHL1 KCNQ3 ELOVL1 SLC4A2 SNRPA1 C6 PLCD1 UBE2J1 UMODL1-AS1 MAP2K1 LGI1 DMRTC2 ALKBH3 OSER1 ARMC1 ERAP1 PODXL ING4 AHCYL1 DHRS9 PDC
SLC31A1 GTF2F2 ITM2A GSN GAB2 CCDC68 MIOS ATP5F1A DYNC1I1 COQ7 GSTK1 GPR156 VPS37D ZNF474 FZD2 OPTC PDE8A TAGAP PHEX NKX6-3 FCGR2B GMPPA NDUFS8 GARIN2 ASB5
CDHR5 TESK1 SCRN1 EVC WAS NAT1 DOCK2 IFNG FARS2 TPD52L2 GIGYF1 ARFGEF2 POGLUT3 MTR SFTPA1 ZNF83 KALRN RSF1 RARG ZBTB42 WBP1 COL18A1 ARCN1 PIDD1 COG6
ANGPTL1 MYOZ3 TFPT FBXO33 OIP5 P2RY12 YK004 REPIN1 NOMO3 GOLGA6L2 GAGE12H TRPV2 BRWD1 EFTUD2 RBM42 PLOD1 ANKUB1 CIB3 ANKRD53 MSRA STARD7 MYEF2 BATF2 TAF1A TCAP
PRIM1 CYP1B1 INTS14 EMILIN3 PDGFA MEAF6 CLU INO80E MTCL2 SBSPON RFC4 TYW2 NHP2 VKORC1L1 CENPM GSC2 MFAP3 NBR1 SP100 TESC NUDT7 CPSF4 NRDE2 ZNF649 FNDC7
GINS4 GGTLC3 CHST15 PSENEN PROX2 IK STARD3 BMAL1 PUS1 PPP1R1B KCNJ12 C9J9V8 FMNL2 CCNE1 PCDHB10 RECQL PRKCA TBC1D9 EFEMP2 RBL1 TRPC7 KCTD10 RBM26 SLC12A4 SAMD11
SASH1 IL24 IL17RC EPAS1 C8orf58 PELO RGS6 PIK3CD HCCS COX7C MAPKBP1 PSMA1 TMEM45A CETN1 SNRPD3 COMT ADAMTSL2 RPL21 ANKRD13A TNFRSF14 GALNT8 RAB27A GALNT7 NTRK1 PPP2R1B
WDR31 TARBP2 CFDP1 BCHE ECE2 FTSJ3 RHPN2 ADGB RPL26 GABRA2 EVI5L FCMR ABCC8 SLC39A3 NCBP3 TIMMDC1 SRC KHSRP GPKOW CCDC144NL HNRNPU CAMKK2 MXI1 MAGEB4 GRINA
PDLIM7 ANKRD9 MYO3A CHAF1B RGPD3 TMC6 GAPDH QNG1 RASD1 NCOA6 HIF1AN KLHDC9 SNRPD2 PDPN DDX59 UTS2B ACYP2 BACE1 HMGB3 CCDC30 ST6GALNAC6 RNF144B RPL13A LAD1 ABLIM3
SDCCAG8 SUCLA2 LINC01599 PLA2G15 PCDH17 TNFRSF1B MID1 NPVF TCHH ZBTB33 JADE2 PPFIBP2 HUNK NUP54 UROS HOOK2 ZMIZ1 RHOBTB3 CA13 PRR15 NCBP2 SCX YTHDC1 TPM1 TDRKH
PRNT PLCH1 APLP1 EXOC4 CLSTN3 STX12 STRN4 SLC35B3 ARHGAP4 SELP IPO5 RAB3GAP1 GIMAP1 MPHOSPH6 LCP2 ELOVL6 TRIM14 ROMO1 POC1A NXNL2 H2BC7 TMEM126A COPS2 SLC12A7 MNS1
IFNA16 FRMD7 RPS4X NTRK2 EEFSEC USP43 GULP1 IGF2BP2-AS1 NGRN SLC35F1 INSYN2B HSPBP1 IQSEC1 CTPS2 SUGP1 CDCA3 EXOSC4 CASZ1 KCTD3 CORO1B NOTCH1 UBXN6 CCDC86 GPR19 TCP10L2
HPS1 MACROD1 LDHA MLH1 CRHR2 NUDT2 SLC25A31 LUC7L2 ANKRD10 HASPIN PKLR IL3RA KLC4 THRB ZNF780A ADIPOR2 SP1 DPH7 GTF2F1 FOCAD GPRIN3 SKP1 RPP40 ITGAV AHNAK2
GOLGA6L1 PRSS1 SLC13A3 CLBA1 RBM3 KAT2A MICU3 SUB1 PRP4K PSMD3 CDCP1 MN1 RASSF3 GPX1 NBPF20 UBTD2 TUBD1 CMTM4 ZNF875 ITPRIP ZNF85 FBXL17 POLR2D SRPK3 PIP5K1C
CAPS2 MIS18BP1 TYW5 LINGO4 AP1G2 61E3 RAE1 COX17 GINS3 AIP HSH2D BRAF CDON ZNF417 CYB5R3 CTSW CFAP95 CFB THG1L CSRP1 LMX1A RAF1 CLTA CHRNB1 SLC39A14
FUT5 SNAP47 CTSS LRSAM1 FRMD4A AMPD2 PARS2 FDXR PCOLCE2 TFRC ARHGAP6 WDR35 STK11IP BBC3 MYOCD LURAP1 KAAG1 RBMXL1 DYNLRB1 SLC39A6 H1-10 FAXC NAA60 SEZ6L2 MROH2A
TIMP2 SNRNP48 TF ELF2 DCAF7 PRSS37 B4DH84 WBP11 RDM1 C11orf21 MYL2 ERCC6L2 UBQLN2 MT1A MYO3B SRPX2 LRRN2 LGALS7 CNTNAP3B FAM185A CTPS1 TLR9 NDFIP1 PHF10 LRRD1
AAGAB ZNF365 CFLAR KCNH2 LRRC56 C1orf226 LAMTOR5 ATP6V1G1 PCDH18 ZBTB8A RRBP1 EXTL3 PYGL KCNAB1 YO026 SGMS1 PRR29 RNF215 CTTNBP2 RNF144A UBE2C IER5 PPM1K NDUFAF4 TCL1A
HCK MRRF ICA1L CPLANE2 CLK4 CALR RPS19BP1 POLR3A TEX9 GNAS PCSK1 HSPA4 VAMP8 C4orf51 PWP2 CTBP2 METTL21C CHRNA4 CALM2 RSBN1 WDR12 EPS8L3 SLC6A5 SERTAD2 MVK
CYB5A ZBED2 SDHAF4 GOLGA8R STC2 INO80D UNC45B AZU1 XAGE3 TRAPPC2 MAP6D1 ELMO1 ACSF3 HERPUD1 STX2 DCAF8L1 CAB39 MAGEB17 CUL7 GCC2 SULT1E1 NDUFV3 AOPEP Q6ZVU4 RBBP8
MBD2 SOX7 RNF222 SETD3 TENT5A FSTL4 KRT83 CDC42EP4 NPIPA3 MAGEA4 BTNL9 LIPH RPE LOXL1 PHF8 ACRBP SYK TNKS DARS2 PPP1R14D ARMCX1 ALOX12 UTP25 GOLGA6C GNPDA1
ZNF791 RAB11FIP2 ZMYND10 SLN TTK FUZ NAALAD2 MARCHF1 ALCAM ARHGAP40 DDX20 RNASE3 ENTPD5 KLHL13 SCAF8 ZNF790 SRRT CDYL2 KIAA0586 DYNC1I2 ABITRAM NYAP1 WWOX SCFD1 ARHGAP11A
GAD2 CXCL13 CCDC42 DUSP15 CAMK1G NUP58 PKHD1 SLC30A7 HDAC9 DHDDS OR6B1 PEA15 SLC14A2 TRDMT1 B4DNW2 RASSF2 PYCARD ZNF135 SLC29A2 EAF2 POLR1G HMGCL DCAF5 APTX RAPH1
DDX1 IL6ST MRPS18A GLB1 THOC6 SYNCRIP NMNAT1 CPNE4 SUSD4 NUDT19 GPAT3 COX15 ATP2C1 SLC16A3 TMEM115 RAD17 FGD3 PGRMC1 EPGN SLC15A4 RPS9 MDH2 DHRS11 SDHD AGA
TMCC2 GPX3 BCL2L11 LDHAL6B SLC15A1 GABRE ZAP70 LAIR1 OR2M4 CMTM8 FBLN7 MAP10 BTK BFSP1 ZNF593 ZNF343 PDIA5 CYP1A1 RBSN GPATCH2L RBM43 SMARCB1 BTN1A1 API5 LINC02089
SERINC5 DZIP3 TAF6 MFGE8 RHOJ RBM5 MORC3 ECD GOLGA6A LRRC31 UBE2D1 OR51J1 METTL14 PARP10 H2BC18 EPS8L2 KLC2 NBL1 KICS2 GNPTG ST7 MRPL44 NENF CARNMT1 RNF4
LIF AFTPH CYREN GARNL3 CLIC4 PEPD SPATA31D1 PSKH2 LAMTOR4 RPRML NEIL1 EDIL3 IQSEC2 GALNT18 CADM4 GLRX CREB3L1 ALOX15 RNF126 FAHD1 GPR15 ACTB CYB5R5 GRK4 G0S2
ZNF777 ERH XYLT1 SPACA1 IWS1 MYC CD33 IFT54 UBN2 GABRP CHST7 SLC39A9 IMPA1 IP6K1 CCBE1 RALA ZNF18 SAP30BP DZIP1L RALGAPA2 ZFYVE26 KIF26A DPF1 NOP10 TP63
USF3 GMPR2 KDM1B GPX2 MED12L FCHO1 ANGEL2 VTCN1 SPAG7 PDPR TRAF1 FAM3A LANCL2 RSRC1 LRRIQ3 PGPEP1 LENG1 MCRS1 PALD1 F2 SV2B SPC25 RPL27 UTP14A C5orf22
BLMH RGS3 MACROH2A1 PSMG1 FEZ2 SAYSD1 ZNF19 BTN2A1 C19orf44 KLHL15 HIPK2 ERI3 LYRM7 FBXO34 SUCLG1 SLC2A12 IL20 PGAP4 TENT4A ZNF263 MPZL2 C14orf39 TWF1 RSPH3 BARHL2
MRPL47 PITPNC1 A1BG ILKAP VPS39 FAM107A FAM222B GYS2 MTMR2 IFNLR1 RPS6KB1 TMPRSS3 SLC7A5 PANK4 AMD1 PRTFDC1 DNALI1 DPY19L1 H0Y6Q5 KRTAP27-1 MIF4GD RPS15 TMED4 TBXAS1 HYAL1
KISS1 GATB CRMP1 PSAP METAP2 CASQ1 HIGD1B CD1A TMEM51-AS2 GARIN5B VPS8 FRMPD1 RANGAP1 SOFU1 GPD2 CDC6 MED26 ETFA HAPSTR1 MRPS23 TRIP11 REM1 SAMSN1 FAM234B IFITM5
ANKMY1 YS045 MSL2 C19orf33 TBC1D30 GLOD4 PAWR DISP3 SHFL RYR2 ZMAT2 GNRH1 MSI2 LCN12 HPX PARM1 AMBRA1 PTPRR HNRNPD JMJD6 CRIP2 NOS2 ZSCAN9 DTX4 LOC100652824
FIRRM TIMM23B PGBD1 FKBP4 PSMD9 UBXN1 SPATA20 CLVS2 SLC25A32 CFAP46 MOCS2 S100A10 ASTE1 METTL18 ZFTRAF1 SMARCA2 PALB2 GLRX2 MOB2 GUCA1B ZNF514 IL17RE CD14 NLRP7 SYNPO
PXT1 KRT9 KLHL41 MYT1 DAGLA AKAIN1 ZC3H12A PLD2 BDH2 ANKRD13B GNG2 SYNE3 ALAS2 RPS6KA3 TXN PKD2L2 HNF4A PRSS16 KANK1 TRIML2 FREM2 ZNF786 CSTF2T MTMR8 NRAS
BIRC8 NMRK1 MTX2 GRIP1 CLNK LNPEP APEH DACH2 FBLN1 CKS2 ADCK5 FAM111A HMGA2 PHKA2 KCNE3 S1PR1 CD55 HIKESHI FAM21D DGUOK ANKRD39 N4BP2 UBE2QL1 ELP2 CACNA1C
ENTPD4 ARPC5L TSG101 AKR1A1 TELO2 GPR88 CAND2 ZNF821 MTIF3 BCL9 SCPEP1 IFNA4 APPL1 LINC02691 PKMYT1 FXYD5 MUC3A IL2 NRN1L BCL2 FBXW7 VAPA UFD1 FGFR1OP2 PKN2
FAM184B HNRNPH1 MSX2 PADI3 USP17L21 TRIM38 AGRN CUEDC1 TRIAP1 FAM110D TEKTL1 TM6SF1 PRKCI LL0XNC01-19D8 TBC1D9B DDX47 NPNT ZBTB7B LMO4 H2AZ1 ABHD4 F2RL1 SMCO4 WDR46 MINDY1
NLRP12 PDZK1 PEBP4 ADH5 CSNK1E GMDS COL11A1 ALDH18A1 EPHX3 CAPZA2 BAIAP2 PREX2 PTPN22 NDUFB8 BMP3 DRAM2 UQCRH NSUN2 HACL1 ABHD17B CES3 MAML1 CETN3 OGFRL1 RTL9
PPP1R12C OSMR E7ENT1 TUBE1 C1GALT1C1 HERPUD2 RBCK1 MKKS USP7 CP ITGA2 USP20 TMEM38A BCL2L12 VEPH1 SCARB2 SLC24A3 STAT1 TMEM131L ASTN2 PDILT CHCHD3 OGFR LRRC8B UQCRB
H1-7 SEMA3E CBX7 VWCE RTP3 RNF6 MANBA VSIG8 ARGLU1 SLC35B4 NPRL3 ABCA10 PFDN5 DHX37 DGAT2 ZFYVE1 IL1R2 WNK2 SLC35E2B WDR13 SIK2 HARS1 FDFT1 ADARB2 ERCC6L
CTNNA1 GRM7 CBX1 DNAJC12 ZSCAN2 CNOT8 RPL18A CCDC190 DSE SKP2 FN1 TSHZ1 TMC2 HMGB2 ABCC2 FADS1 DENND6B HNRNPK STXBP4 WIF1 CRISPLD2 FXYD2 RNF130 SMG9 EFR3B
TRIM47 STAT5A RIN2 PHLDA1 GAA IRF7 AREG HDX ZNF250 PSD4 DFFB SLC4A1AP TFAP2A MAMLD1 INTS6 SPINK9 PPIP5K2 BTBD1 ZFP30 GBP2 SP110 PPP1R8 HINT1 CBX6 HDAC6
LAGE3 ZMIZ2 MINDY3 PSME1 SKIC8 LANCL3 CDYL TALDO1 BCL11A SLC17A3 CIBAR1 B3GNT3 TNFRSF19 TFCP2L1 ZNF184 DEF8 VAV1 TRIM66 IKBKG ATP5MC2 PLEKHG5 KIN ASCL4 PCYT1A AKAP7
ZPR1 IBTK PLEKHG4B ASGR1 ATXN3 FXN EXOSC3 YKT6 PMCH AHSG DNAJC15 AGO4 SDHB PTPRU ADAM9 GRIK1 CDKL1 RET AGK WNT9A PSME3 CNOT1 PIGB LOC729974 CD8A
GTF2E1 VIRMA TAF10 CCDC121 ZNF382 PTPN6 SMIM8 PDYN PODN CCDC83 ZDHHC8 EIF5A2 SRSF9 PRICKLE4 FLYWCH1 SAFB ERO1A GSX1 LSS GNPDA2 NEK2 EXOC3L2 ALPL MYO1H PRR33
ARLN PAOX RNF180 CKAP5 POMK FAM114A2 TRPC5 MAGEE2 CCR10 TDG TNFRSF1A UBE2D2 CPA5 TCP11L1 VPS37C ZNF707 SAMD4A JMJD1C GSTP1 IL2RA CAMK1D ZNF277 GALNT13 ANKRD37 EEF1E1
QPRT PRKAB1 BAG1 SIGLEC7 FZD10 IRS2 TRIM65 UTP6 NFIA MT-CO3 ADISSP MDGA2 RASSF8 AP2B1 Q9P1L5 ZFP36 ANP32E RABEP1 UPF3B TNIP1 CARM1 GPM6B FOXN3 TTC23L RAB14
MRPS31 CNN3 CCDC12 HECW2 SDR16C5 DVL1 XBP1 GIMAP2 KDM5A HAO2 FOXD4L6 ORM2 HOXC8 HP1BP3 SCP2 TVP23A TTC7A ASPM GRSF1 BBOF1 CCDC81 SLBP IL12RB2 MRPS6 RHBDF2
SYN1 TTC3 ANAPC11 ATP5PD ADRB2 CXXC4 LHCGR TLE3 SEPTIN5 C19orf47 SDC4 IKZF2 SUMO1 CDC123 TSPYL2 NQO2 MYO5B WSCD1 ZNF599 SLITRK6 B4GALT7 SCUBE2 KLHL21 P2RX7 APEX1
SMU1 MRE11 EPSTI1 TAF9B NPC2 POU6F1 GRPEL2 CCDC28B REN RNF31 CDH12 KLK10 TMPRSS15 ADGRA3 MTMR10 PLB1 TBC1D21 BBS2 DNTT HDAC7 PDZD9 DAPL1 DENND4B METTL8 ABHD18
RPS6KA5 ARHGEF38 CST6 UQCC6 LHX5 DNAJB1 FLAD1 ZC3H13 ANAPC7 DSCR8 NHLRC3 HM13 TRIM61 CORO2B HDHD2 GABARAPL2 IQCH FITM1 HELZ TMEM100 GARIN3 REC114 NNT PI4KA RBP1
PRDM5 RNF186 E7ER63 STARD13 BRMS1 TSPYL4 CLPB BRINP3 C6orf120 FYN SNX20 SUPT5H IL5RA CNBD1 PFKL BOLA2 ADD2 VKORC1 HOXC10 CARMIL2 UBL3 CENPF PAFAH1B2 CCDC85C NNMT
C3orf18 DAAM1 FAM20B MAGED2 DOCK8-AS1 LAMB2 ARMH1 RAPGEFL1 SLC39A5 GJA1 SAMD14 DAB1 TPMT TSEN2 PTPA RBFOX1 SEC62 OR4P4 BAG2 MRPL2 SOX6 EIF2B3 DACT3 SLC38A10 MORF4L2
SNX11 TMEM233 GGA3
